Organism: Homo sapiens
Source: Probes & Drugs

Targets (5):
- CYP2D6 (cytochrome P450 family 2 subfamily D member 6 (gene/pseudogene)): biochemical pActivity 5.55
- OPRM1 (opioid receptor mu 1): biochemical pActivity 7.14; cellular pActivity 6.32
- OPRD1 (opioid receptor delta 1): biochemical pActivity 5.54
- ADRA1D (adrenoceptor alpha 1D): cellular pActivity 7.38
- OPRK1 (opioid receptor kappa 1): biochemical pActivity 5.59; cellular pActivity 5.72

Compound: CORYNANRHEIDINE
